organelle subcompartment
Xenopus tropicalis, Gene Ontology annotations

A compartment that consists of a lumen and an enclosing membrane, and is part of an organelle.

Identifier: GO:0031984
Synonyms: suborganelle compartment
Parent terms: is a cellular anatomical structure; part of membrane-bounded organelle; part of intracellular organelle
Child terms with annotated genes: Golgi apparatus subcompartment (194); endoplasmic reticulum subcompartment (745)
Aspect: cellular component
Further genes annotated only to more specific terms: 931
Evidence codes: IEA electronic annotation

Genes annotated directly (1):
- pld1 (phospholipase D1): located in, IEA
